UTP biosynthetic process
Xenopus tropicalis, Gene Ontology annotations

The chemical reactions and pathways resulting in the formation of UTP, uridine (5'-)triphosphate.

Identifier: GO:0006228
Synonyms: UTP anabolism; UTP biosynthesis; UTP formation; UTP synthesis
Parent terms: is a nucleoside triphosphate biosynthetic process; is a pyrimidine ribonucleoside triphosphate biosynthetic process; is a pyrimidine ribonucleotide biosynthetic process; is a UTP metabolic process
Aspect: biological process
Evidence codes: IEA electronic annotation

Genes annotated directly: acts upstream of or within, IEA (7):
- nme2 (NME/NM23 nucleoside diphosphate kinase 2)
- nme3 (NME/NM23 nucleoside diphosphate kinase 3)
- nme4 (NME/NM23 nucleoside diphosphate kinase 4)
- nme5 (NME/NM23 family member 5)
- nme6 (NME/NM23 nucleoside diphosphate kinase 6)
- nme7 (NME/NM23 family member 7)
- nme9 (NME/NM23 family member 9)
